# abnormal offspring retrieval

Organism: Mus musculus (genes given as human orthologs)
Source: Harmonizome dataset MPO Gene-Phenotype Associations
Set type: phenotype
Association: gene-phenotype associations from phenotyping studies of knockout mice
Measurement: association by various assays depending on phenotype

any anomaly in the ability of a female to collect stray offspring and return them to a defined location, such as a nest or den (Mammalian Phenotype Ontology, MP_0009731)

Genes (16):
MEST, GNAL, FYN, GRIN1, TPH2, GABRD, FOSB, OXTR, PRLR, THRA, OCA2, ESR1, SHANK2, PEG3, MAP6, MBD2

Link: http://www.informatics.jax.org/searches/Phat.cgi?id=MP:0009731
